Gene set: Excessive wrinkled skin
Species: Homo sapiens
Database: Enrichr library DisGeNET
Set type: genes associated with a disease
Resource: https://www.disgenet.org

Genes (24):
ABCC6, ACD, ADAMTS2, ATP6V0A2, ATP6V1A, ATP6V1E1, BRAF, COL1A2, COL3A1, DKC1, ENPP1, FGFR3, KRAS, MAP2K1, MAP2K2, PARN, PIK3R1, PTEN, PYCR1, RTEL1, SMARCA2, TERT, TINF2, TWIST2
